# Aerobic Glycerol Catabolism WP224

Organism: Saccharomyces cerevisiae
Source: YeastEnrichr library WikiPathways 2018
Set type: genes taking part in a curated pathway

Genes (17):
GPM1 TDH1 GPD1 GUT2 GUT1 PYK2 ERR1 TDH3 TDH2 ERR3 TPI1 PGK1 CDC19 ERR2 GPD2 ENO2 ENO1
